Organism: Caenorhabditis elegans
Source: Gene Ontology annotations
Aspect: biological process
Evidence codes: IEA electronic annotation

Genes annotated directly (1):
- C47G2.3 (Mitochondrial import inner membrane translocase subunit tim-22): involved in, IEA

Further genes annotated to more specific terms (39):
C32D5.11 C34C12.8 ccd-5 dnj-21 F21D5.7 F25G6.8 F25G6.9 F32B4.2 F45G2.8 F53A3.7 F56B3.11 haf-1 lonp-2 prx-1 prx-10 prx-12 prx-13 prx-14 prx-2 prx-5 prx-6 romo-1 scpl-4 sec-61.A sec-61.B
sec-61.G sec-62 snap-29 timm-17B.1 timm-17B.2 timm-23 tin-44 tomm-20 tomm-22 tomm-40 tomm-7 tomm-70 tram-1 Y94A7B.11

GO term: protein transmembrane transport
The process in which a protein is transported across a membrane.
Identifier: GO:0071806
Synonyms: protein membrane transport
Parent terms: is a protein transport; is a transmembrane transport
Child terms with annotated genes: intracellular protein transmembrane transport (39)
